microRNA set: proton-transporting ATP synthase complex, catalytic core F(1) (GO:0045261)
Species: Mus musculus
Database: miEAA, GO Annotations indirect mature

microRNAs (1):
mmu-miR-425-5p
